# PMC7300082-41598 2020 66556 MOESM11 ESM.xlsx-Supplementary Table 10-NFKB2 NFKB2

Organism: Homo sapiens
Source: Enrichr library Rummagene transcription factors
Set type: gene sets mined from supplementary tables of open-access papers
Resource: https://rummagene.com/

Genes (59):
- SLC2A1 (solute carrier family 2 member 1)
- TMEM97 (transmembrane protein 97)
- EXT1 (exostosin glycosyltransferase 1)
- PA2G4 (proliferation-associated 2G4)
- ATP5PO (ATP synthase peripheral stalk subunit OSCP)
- CDK6 (cyclin dependent kinase 6)
- SPTAN1 (spectrin alpha, non-erythrocytic 1)
- MX2 (MX dynamin like GTPase 2)
- ACOX1 (acyl-CoA oxidase 1)
- LIG1 (DNA ligase 1)
- GH1 (growth hormone 1)
- CRH (corticotropin releasing hormone)
- CD40 (CD40 molecule)
- CDKN1A (cyclin dependent kinase inhibitor 1A)
- MYL4 (myosin light chain 4)
- TCP11 (t-complex 11)
- POLR1C (RNA polymerase I and III subunit C)
- DDB2 (damage specific DNA binding protein 2)
- XPO1 (exportin 1)
- AKT2 (AKT serine/threonine kinase 2)
- OASL (2'-5'-oligoadenylate synthetase like)
- EPB42 (erythrocyte membrane protein band 4.2)
- TLR2 (toll like receptor 2)
- MAML2 (mastermind like transcriptional coactivator 2)
- SLC27A2 (solute carrier family 27 member 2)
- ICAM1 (intercellular adhesion molecule 1)
- EGR3 (early growth response 3)
- ALDH16A1 (aldehyde dehydrogenase 16 family member A1)
- JUNB (JunB proto-oncogene, AP-1 transcription factor subunit)
- CSHL1 (chorionic somatomammotropin hormone like 1)
- CSH1 (chorionic somatomammotropin hormone 1)
- BET1 (Bet1 golgi vesicular membrane trafficking protein)
- ARHGEF3 (Rho guanine nucleotide exchange factor 3)
- NUSAP1 (nucleolar and spindle associated protein 1)
- COL5A2 (collagen type V alpha 2 chain)
- MMP2 (matrix metallopeptidase 2)
- ZBTB10 (zinc finger and BTB domain containing 10)
- IGFBP3 (insulin like growth factor binding protein 3)
- MAFB (MAF bZIP transcription factor B)
- CLCA1 (chloride channel accessory 1)
- CD3G (CD3 gamma subunit of T-cell receptor complex)
- SOD2 (superoxide dismutase 2)
- SLC6A3 (solute carrier family 6 member 3)
- ECH1 (enoyl-CoA hydratase 1)
- LGMN (legumain)
- AKT3 (AKT serine/threonine kinase 3)
- ARFGAP1 (ARF GTPase activating protein 1)
- ALDOC (aldolase, fructose-bisphosphate C)
- ADGRB1 (adhesion G protein-coupled receptor B1)
- MX1 (MX dynamin like GTPase 1)
- GSTM4 (glutathione S-transferase mu 4)
- CSH2 (chorionic somatomammotropin hormone 2)
- LIMA1 (LIM domain and actin binding 1)
- GH2 (growth hormone 2)
- PCSK9 (proprotein convertase subtilisin/kexin type 9)
- CYP7B1 (cytochrome P450 family 7 subfamily B member 1)
- CTLA4 (cytotoxic T-lymphocyte associated protein 4)
- WNT5B (Wnt family member 5B)
- TPBG (trophoblast glycoprotein)

Study: PMC7300082
